# Treacher Collins syndrome 2

Organism: Caenorhabditis elegans
Source: Alliance of Genome Resources disease annotations
Evidence codes: IEA electronic annotation

A Treacher Collins syndrome that has material basis in heterozygous mutation in the POLR1D gene on chromosome 13q12.

Associated genes (2):
- rpac-19 (putative DNA-directed RNA polymerases I and III subunit RPAC2): implicated via orthology, IEA based on POLR1D (Hsa), Polr1D (Dme), RPC19 (Sce)
- rpac-40 (DNA-directed RNA polymerases I and III subunit RPAC1): implicated via orthology, IEA based on RPC40 (Sce)

Identifier: DOID:0080790
Synonyms: POLR1D-RELATED CONDITION; TCS2
Parent terms: is a autosomal recessive disease; is a Treacher Collins syndrome
